Transcription factor: RXRB (retinoid X receptor beta)
Species: Homo sapiens
Database: ChEA3 tissue library, osteoblast
Content: genes co-expressed with the factor in samples of this tissue

Co-expressed genes (300):
ARAF, USP21, SIRT3, MTFR1L, AAAS, NICN1, SNRNP70, KAT2A, NXF1, GBA2, TAFAZZIN, DTX3, WDR59, STX16, RING1, COPS7B, DXO, TEPSIN, CDK5RAP3, PI4KB, PPOX, ATG4B, ZBTB48, NIT1, DLG4,
GPR137, NPDC1, HDAC10, NEURL4, ZNF692, SH2B1, GGA3, ACADVL, RHBDL1, TEN1-CDK3, USP20, SGSM3, CLSTN3, EML3, TMUB2, PTPN23, PGAP2, ZFTRAF1, DGKA, PPM1M, TMEM198, NPEPL1, RCCD1, ZER1, ADAM8,
PI4KAP2, WDR6, TMEM198B, SRSF6, PHF1, RANBP10, LPAR2, TTC31, PBX2, SH3GLB2, MINK1, CEL, CHKB, B4GAT1, TRAF1, IKBKB, TNFRSF10B, CLK2, PRICKLE4, RECQL5, SEMA4G, NPR2, CCNL2, CRTC2, CCDC159,
SPAG8, PYGO2, CYTH2, ZNF691, DDR1, RGL2, HSF1, TSNAXIP1, C15orf62, CNNM3, SKIC2, PML, TMEM102, CCDC120, BTN3A3, POLG2, RP4-583P15.15, TJAP1, TRIP10, VPS9D1, ABTB2, ACIN1, SLC25A28, KIFC2, RBCK1,
MMP25, ABTB1, LCAT, SEC24C, AC234582.1, TM9SF4, HAPLN4, TBC1D22B, TM9SF1, POMGNT1, APBB3, HDAC7, FBRSL1, CLDN15, EXOC3, UBAC2, KCND1, RNF44, BAZ2A, FHIP1B, ZNF76, ZFYVE27, LENG8, IZUMO4, NAXD,
CD27, C2CD4D, WLS, TMEM175, NSUN5P1, MAN2C1, CSNK1D, KLHL17, ANAPC2, PCSK4, ADAMTS13, GPR108, CNOT3, TBC1D3L, RP11-793H13.10, LTBP3, RHOF, ZMYM3, ARGLU1, INO80B, DCAF8, COASY, ADGRB2, DPH7, MBD6,
KLC4, CDK10, IVD, AHSA2P, ELL3, YJEFN3, SLC12A4, STK36, ACTMAP, S100A1, PAN2, FAM229A, IP6K2, RP11-949J7.8, ARMH1, ZNF862, SDR39U1, SYNGAP1, TMEM259, GGT7, ZMIZ2, MEN1, CPSF7, SEC31B, ADCY6,
MSL1, GALT, DMAP1, AP1G2, AGAP4, LMAN2L, TRIM46, ATXN2L, LMNTD2, LRRC75B, INTS11, CC2D1A, METTL17, VARS2, CBLN3, FBRS, VAMP1, CSAD, ANKRD13C-DT, ANGEL1, PRR14, LIME1, CLPTM1, FAM219B, SHISA5,
AGER, ZGLP1, MST1P2, SNX1, DPAGT1, ABCF3, GABBR1, FAM193B, STK11IP, CNPPD1, SGSM2, TUBG2, D2HGDH, STRADA, HSF4, FAM131A, GFOD3P, SLC25A35, SLC45A1, EIF4A2, ANKZF1, P4HTM, PYROXD2, TBC1D17, METTL25B,
TCEA2, ZNF319, NISCH, SF1, CD46, MUC1, ZNF384, MST1, ABHD16A, LUC7L, SLC39A13, CXXC1, NLGN2, AUP1, BCL3, PNPLA2, SLC26A10P, INHA, ZNF630, MTHFSD, KAT8, IRF2BPL, CRTC1, KPTN, IFFO1,
PCED1A, PRPF40B, ENTREP3, RAB11B, ACAD8, CES4A, DDX39B, CALCOCO1, SRRM2, MYPOP, LMBR1L, IST1, MOV10, TSC2, RP11-5A19.5, NSUN5P2, ASB16, TRO, SAXO4, PGAP3, MTMR11, TAF1C, EPS8L2, TNK2, CAMTA2,
ABCC5, GDPD3, TNFRSF1A, ADHFE1, SLC75A1, TKFC, MROH6, ANO9, SHC1, CHID1, TTLL3, FBXO9, ZDHHC8, ZNF337, CD151, RP11-411B6.6, TMEM240, CMTM3, WBP1, PLK3, ACAP3, RP4-800G7.2, GNB3, LDLRAD2, ARTN
